Set: Ganglion
Species: Homo sapiens
Database: Enrichr library Jensen TISSUES
Set type: genes or proteins expressed in a tissue or cell type
Resource: http://tissues.jensenlab.org/

Genes (323):
ACE ACHE ADCYAP1 ADORA1 ADORA2A AIF1 AKT1 ALB ALDH7A1 ANK1 ANKK1 AP5B1 APOE APP AR ARC ARTN ASIC2 ATF3 ATP13A2 ATP2B3 ATXN3 AVP AVPR1A BCHE
BCS1L BDNF C6orf15 CA1 CACNA1B CACNA1D CALB1 CALB2 CALCA CALM1 CALM2 CALM3 CARTPT CASP3 CCK CCKAR CCKBR CDK5 CDNF CFP CHAT CHL1 CHRNA4 CMAS CNOT2
CNOT3 CNR1 CNTF COMT CORT CPE CREB1 CRH CRHR1 CRHR2 CUL3 CWC22 CYCS DAD1 DBH DCX DDC DECR1 DLG4 DNM2 DNTT DRD1 DRD2 DRD3 DRD4
DRGX DUSP26 EDA EDN1 EDNRB EGF EGR1 EIF2AK3 EIF4G2 ENO2 ESR1 ESR2 FA2H FAAH FGF1 FGF13 FGF2 FMR1 FOS FOSB FOXP2 GAD1 GAD2 GAL GALR1
GALR2 GAP43 GCH1 GDNF GFAP GFRA1 GHRL GLUL GNA15 GPHN GPR37 GRIA1 GRIA2 GRIA4 GRIK1 GRIK2 GRIK5 GRIN1 GRIN2A GRIN2B GRIN2C GRIN2D GRM1 GRM2 GRM3
GRM4 GRM5 GRM7 GRP GSR GSX2 GTPBP4 HCRT HMOX1 HOMER1 HRH3 HSPA4 HTR1A HTR1B HTR1D HTR1E HTR1F HTR2A HTR2B HTR2C HTR3A HTR4 HTR6 HTR7 HTT
IGF1 IL1B IL6 INS ISL1 JUN JUND KCNA2 KCNC1 KCNJ6 KCNK18 KCNK4 KCNQ2 KNG1 LEP LHB LHX6 LMX1A LRRK2 MAG MAOA MAOB MAP1B MAP2 MAP2K7
MAPK3 MAPK8 MAPT MARCHF7 MBP MC4R MECP2 MGAM MLST8 MME NCAM1 NEFH NES NEUROD1 NEUROG1 NEUROG2 NGF NGFR NKX2-1 NOS1 NOTCH1 NPFF NPS NPSR1 NPY
NPY1R NR3C1 NR4A1 NR4A2 NRG1 NRTN NTF3 NTF4 NTRK1 NTRK2 NTRK3 NTS OPN4 OPRK1 OPRL1 OPRM1 OXT OXTR P2RX1 P2RX2 P2RX3 PANK2 PARK7 PAX6 PDYN
PENK PER2 PIK3CD PINK1 PITX3 PNMT PNOC POMC POU4F1 POU4F2 PPP1R1B PPY PRKN PRL PRNP PSEN1 PSENEN PSPN PTGS2 PTK7 PVALB RBFOX3 REG1A RET RGS2
RGS4 RNPEP RPIA RTN4 S100B SCG2 SCN10A SCN3A SCN8A SDF4 SEMA3A SGCE SHH SHPK SLC11A2 SLC17A6 SLC17A7 SLC17A8 SLC18A2 SLC18A3 SLC1A1 SLC1A2 SLC1A3 SLC32A1 SLC6A1
SLC6A2 SLC6A3 SLC6A4 SMUG1 SNAP25 SNCA SNCAIP SNCB SNCG SOX10 SST STH SV2A SYN1 SYP TAC1 TAC3 TACR1 TACR3 TAF1 TARDBP TCOF1 TH THAP1 TMTC1
TNF TOR1A TP53 TPH1 TPH2 TRH TRIM13 TRPA1 TRPV1 TRPV2 TRPV4 TSPO TUBB3 UCHL1 UCN UCN3 VEGFA VIM VIP VPS13A WDR45 WDTC1 XK
